retinal pigmented epithelial cell, eye
Homo sapiens, Human Reference Atlas ASCT+B tables

Located in: retinal pigmented epithelium
Organ: eye
References: https://doi.org/10.1016/j.ophtha.2017.09.016; https://doi.org/10.1083/jcb.147.7.1533

Protein markers (3):
cellular retinaldehyde-binding protein, ezrin, RPE65
